Organism: Homo sapiens
Source: Harmonizome dataset GeneRIF Biological Term Annotations
Set type: biological term
Association: gene-biological term associations from literature-supported statements describing functions of genes
Measurement: association by literature curation

Genes (27):
NEDD4L SLC2A12 SLC9A1 GUCA2A PXN OCLN GJA1 NPHP1 AVPR2 AQP2 UCHL1 TRPV4 SCNN1A IL18 SLC22A13 TP63 PPARG MUTYH SLC4A1 TNC FHIT PAX8 CA9 PTGFR SLC43A2
SGK1 TNK2

Gene list: collecting
